# positive regulation of transcription by RNA polymerase II

Organism: Candidozyma auris
Source: Gene Ontology annotations
Aspect: biological process
Evidence codes: IEA electronic annotation; IMP mutant phenotype

Any process that activates or increases the frequency, rate or extent of transcription from an RNA polymerase II promoter.

Genes annotated directly (1):
- CRZ1 (DNA-binding transcription factor CRZ1): acts upstream of or within, IMP PMID:40720551

Genes annotated directly: acts upstream of or within, IEA (12):
B9J08_000645, B9J08_000747, B9J08_002060, B9J08_000291, B9J08_003736, B9J08_001872, B9J08_003966, B9J08_001190, B9J08_004624, B9J08_004457, B9J08_003424, B9J08_001300

Further genes annotated to more specific terms (5):
B9J08_002837 B9J08_000025 B9J08_004340 CJI97_003934 B9J08_001400

Identifier: GO:0045944
Synonyms: activation of transcription from RNA polymerase II promoter; positive regulation of transcription from Pol II promoter; positive regulation of transcription from RNA polymerase II promoter; stimulation of transcription from RNA polymerase II promoter; up regulation of transcription from RNA polymerase II promoter; up-regulation of transcription from RNA polymerase II promoter
Parent terms: is a regulation of transcription by RNA polymerase II; is a positive regulation of DNA-templated transcription
Regulates: positively regulates transcription by RNA polymerase II
Child terms with annotated genes: positive regulation of transcription elongation by RNA polymerase II (3); positive regulation of transcription initiation by RNA polymerase II (3)
